microRNA set: NONMMUG020961
Species: Mus musculus
Database: miEAA, NPInter precursor

microRNAs (1):
- mmu-mir-374b
